Organism: Danio rerio
Source: Alliance of Genome Resources disease annotations
Evidence codes: IEA electronic annotation

Associated genes (1):
- mrps25 (mitochondrial ribosomal protein S25): implicated via orthology, IEA based on MRPS25 (Hsa)

Disease: combined oxidative phosphorylation deficiency 50
A combined oxidative phosphorylation deficiency that has material basis in homozygous or compound heterozygous mutation in the MRPS25 gene on chromosome 3p25.1.
Identifier: DOID:0112111
Synonyms: COXPD50
Parent terms: is a autosomal recessive disease; is a combined oxidative phosphorylation deficiency
